Organism: Macaca mulatta
Source: Gene Ontology annotations
Aspect: biological process
Evidence codes: IBA biological aspect of ancestor; IEA electronic annotation

Genes annotated directly (6):
- HOXA11 (homeobox A11): involved in, IBA
- HOXC11 (homeobox C11): involved in, IBA
- COL2A1 (collagen type II alpha 1 chain): involved in, IEA
- HOXD11 (homeobox D11): involved in, IBA
- OSR1 (odd-skipped related transcription factor 1): involved in, IEA
- NOG (noggin): involved in, IEA

Further genes annotated to more specific terms (1):
- CTNNB1 (catenin beta 1)

GO term: embryonic skeletal joint morphogenesis
The process in which the anatomical structures of skeletal joints are generated and organized during the embryonic phase. A skeletal joint is the connecting structure between the bones of the skeleton.
Identifier: GO:0060272
Parent terms: is a embryonic skeletal system morphogenesis; part of embryonic skeletal joint development
Child terms with annotated genes: embryonic skeletal limb joint morphogenesis (2)
